# regulation of cell integrity MAPK cascade

Organism: Schizosaccharomyces pombe
Source: Gene Ontology annotations
Aspect: biological process
Evidence codes: IGI genetic interaction

Any process that modulates the frequency, rate or extent of a cell integrity MAPK cascade.

Genes annotated directly (1):
- shk2 (PAK-like kinase Shk2): involved in, IGI with mkh1 PMID:11453249; IGI with pmk1 PMID:11453249

Further genes annotated to more specific terms (12):
cpc2, mtl2, pck1, pck2, pmp1, pom1, rga4, rga7, rgf1, rho1, rho2, rnc1

Identifier: GO:1903137
Synonyms: regulation of cell integrity MAPK pathway; regulation of cell wall biogenesis, MAPKKK cascade; regulation of MAPK cascade involved in cell wall organization or biogenesis; regulation of MAPKKK cascade involved in cell wall biogenesis
Parent terms: is a regulation of stress-activated MAPK cascade
Regulates: regulates cell integrity MAPK cascade
Child terms with annotated genes: negative regulation of cell integrity MAPK cascade (6); positive regulation of cell integrity MAPK cascade (6)
